Organism: Homo sapiens
Source: CellMarker 2.0
Tissue: Peripheral blood
Condition: normal

Marker genes (4):
- CD27 (CD27 molecule): experiment (PMID 31552044)
- CD40LG (CD40 ligand): experiment (PMID 31552044)
- IgD: experiment (PMID 31552044)
- MS4A1 (membrane spanning 4-domains A1): reported as CD20; experiment (PMID 31552044)

Cell type: IgM memory B cell, Peripheral blood
Cell Ontology: CL:0000971
Papers: Flow Cytometric-Based Analysis of Defects in Lymphocyte Differentiation and Function Due to Inborn Errors of Immunity. Frontiers in immunology 2019 (PMID 31552044)
